RNF213
Homo sapiens, miEAA, NPInter mature

microRNAs (73):
- hsa-miR-132-3p
- hsa-miR-578
- hsa-miR-1253
- hsa-miR-664a-3p
- hsa-miR-29c-3p
- hsa-miR-16-1-3p
- hsa-miR-424-3p
- hsa-miR-380-3p
- hsa-miR-129-2-3p
- hsa-miR-342-3p
- hsa-miR-299-3p
- hsa-miR-3163
- hsa-miR-29a-3p
- hsa-miR-374b-3p
- hsa-miR-508-3p
- hsa-miR-454-3p
- hsa-miR-1913
- hsa-miR-136-3p
- hsa-miR-1271-3p
- hsa-miR-15b-3p
- hsa-miR-28-3p
- hsa-miR-214-5p
- hsa-miR-182-3p
- hsa-miR-301b-3p
- hsa-miR-15a-3p
- hsa-miR-217-5p
- hsa-miR-1-3p
- hsa-miR-545-3p
- hsa-miR-409-5p
- hsa-miR-30c-1-3p
- hsa-miR-9-5p
- hsa-miR-515-3p
- hsa-miR-361-3p
- hsa-miR-1912-3p
- hsa-miR-155-3p
- hsa-miR-4284
- hsa-miR-3148
- hsa-miR-30a-3p
- hsa-miR-1237-3p
- hsa-miR-145-3p
- hsa-miR-205-5p
- hsa-miR-552-3p
- hsa-miR-514a-3p
- hsa-miR-449c-3p
- hsa-miR-101-3p
- hsa-miR-644a
- hsa-miR-511-5p
- hsa-miR-30d-3p
- hsa-miR-6838-5p
- hsa-miR-501-3p
- hsa-miR-124-3p
- hsa-miR-874-3p
- hsa-miR-579-3p
- hsa-miR-206
- hsa-miR-514b-3p
- hsa-miR-30e-3p
- hsa-miR-506-3p
- hsa-miR-195-3p
- hsa-miR-212-3p
- hsa-miR-557
- hsa-miR-622
- hsa-miR-30b-3p
- hsa-miR-2116-3p
- hsa-miR-379-3p
- hsa-miR-3143
- hsa-miR-493-3p
- hsa-miR-3138
- hsa-miR-3190-5p
- hsa-miR-365a-3p
- hsa-miR-96-5p
- hsa-miR-497-3p
- hsa-miR-613
- hsa-miR-34a-3p
